# GO0033077 t cell differentiation in thymus

Organism: Rattus norvegicus
Source: miEAA, miRWalk GO mature

microRNAs (8):
- rno-miR-1-3p
- rno-miR-15b-5p
- rno-miR-16-5p
- rno-miR-30a-5p
- rno-miR-30b-5p
- rno-miR-30c-5p
- rno-miR-30d-5p
- rno-miR-30e-5p
